Organism: Dictyostelium discoideum
Source: Gene Ontology annotations
Aspect: cellular component
Evidence codes: IDA direct assay

Genes annotated directly (3):
- dscA-2 (discoidin I, A chain): located in, IDA PMID:30049880
- dscA-1 (discoidin I, A chain): located in, IDA PMID:30049880
- DDB_G0279791 (hypothetical protein): located in, IDA PMID:25772333

GO term: symbiont cell surface
The cell surface of a secondary, endosymbiont organism with which the first organism is interacting. The symbiont is defined as the smaller of the organisms involved in a symbiotic interaction.
Identifier: GO:0106139
Synonyms: endosymbiont cell surface
Parent terms: is a other organism part
